trim39
Homo sapiens, Harmonizome dataset GeneRIF Biological Term Annotations

tripartite motif containing 39. The protein encoded by this gene is a member of the tripartite motif (TRIM) family. The TRIM motif includes three zinc-binding domains, a RING, a B-box type 1 and a B-box type 2, and a coiled-coil region. The function of this protein has not been identified. This gene lies within the major histocompatibility complex class I region on chromosome 6. Alternate splicing results in two transcript variants encoding different isoforms. [provided by RefSeq, Jul 2008] (NCBI Entrez Gene Database, 56658)

Set type: biological term
Association: gene-biological term associations from literature-supported statements describing functions of genes
Measurement: association by literature curation

Genes (6):
ANAPC1, CDKN1A, MOAP1, RNF39, TP53, TRIM39
